GO term: post-embryonic forelimb morphogenesis
Species: Canis lupus familiaris
Database: Gene Ontology annotations
Description: The process, occurring after embryonic development, by which the anatomical structures of the forelimb are generated and organized. The forelimbs are the front limbs of an organism.
Identifier: GO:0035128
Parent terms: is a post-embryonic limb morphogenesis; is a forelimb morphogenesis
Aspect: biological process
Evidence codes: IEA electronic annotation

Genes annotated directly (1):
- VPS54 (VPS54 subunit of GARP complex): involved in, IEA
